Organism: Homo sapiens
Source: miEAA, GO Annotations indirect mature

microRNAs (161):
hsa-miR-100-5p, hsa-miR-101-3p, hsa-miR-101-5p, hsa-miR-103a-2-5p, hsa-miR-106b-5p, hsa-miR-1184, hsa-miR-1185-5p, hsa-miR-1197, hsa-miR-1199-5p, hsa-miR-1200, hsa-miR-1207-5p, hsa-miR-122-5p, hsa-miR-1226-3p, hsa-miR-1238-5p, hsa-miR-125b-5p, hsa-miR-1267, hsa-miR-1304-3p, hsa-miR-132-3p, hsa-miR-1324, hsa-miR-135a-5p, hsa-miR-135b-5p, hsa-miR-142-5p, hsa-miR-16-5p, hsa-miR-17-5p, hsa-miR-186-5p,
hsa-miR-188-3p, hsa-miR-192-5p, hsa-miR-193b-3p, hsa-miR-203a-3p, hsa-miR-20a-5p, hsa-miR-20b-3p, hsa-miR-20b-5p, hsa-miR-215-5p, hsa-miR-218-5p, hsa-miR-219a-1-3p, hsa-miR-222-3p, hsa-miR-25-3p, hsa-miR-26a-5p, hsa-miR-26b-5p, hsa-miR-30b-5p, hsa-miR-3120-3p, hsa-miR-3137, hsa-miR-3151-3p, hsa-miR-3174, hsa-miR-3190-3p, hsa-miR-3192-3p, hsa-miR-32-5p, hsa-miR-320a-3p, hsa-miR-324-3p, hsa-miR-328-3p,
hsa-miR-340-5p, hsa-miR-361-5p, hsa-miR-3617-3p, hsa-miR-363-3p, hsa-miR-3659, hsa-miR-3664-3p, hsa-miR-367-3p, hsa-miR-367-5p, hsa-miR-3679-5p, hsa-miR-374a-3p, hsa-miR-376a-3p, hsa-miR-3915, hsa-miR-3928-3p, hsa-miR-425-5p, hsa-miR-4267, hsa-miR-4270, hsa-miR-4324, hsa-miR-4325, hsa-miR-4418, hsa-miR-4436a, hsa-miR-4441, hsa-miR-4443, hsa-miR-4445-3p, hsa-miR-451b, hsa-miR-4525,
hsa-miR-4534, hsa-miR-4658, hsa-miR-4667-3p, hsa-miR-4668-3p, hsa-miR-4668-5p, hsa-miR-4683, hsa-miR-4684-3p, hsa-miR-4716-3p, hsa-miR-4731-3p, hsa-miR-4758-5p, hsa-miR-4762-3p, hsa-miR-4763-3p, hsa-miR-4766-5p, hsa-miR-4778-3p, hsa-miR-4787-5p, hsa-miR-4796-3p, hsa-miR-4801, hsa-miR-4802-5p, hsa-miR-496, hsa-miR-5000-3p, hsa-miR-5000-5p, hsa-miR-500a-5p, hsa-miR-501-5p, hsa-miR-5010-5p, hsa-miR-508-3p,
hsa-miR-509-3-5p, hsa-miR-509-5p, hsa-miR-5193, hsa-miR-519d-3p, hsa-miR-526b-5p, hsa-miR-544b, hsa-miR-545-3p, hsa-miR-548al, hsa-miR-548at-5p, hsa-miR-548az-5p, hsa-miR-548c-3p, hsa-miR-548t-5p, hsa-miR-5590-3p, hsa-miR-5590-5p, hsa-miR-561-3p, hsa-miR-5687, hsa-miR-5690, hsa-miR-5701, hsa-miR-5705, hsa-miR-571, hsa-miR-574-5p, hsa-miR-6079, hsa-miR-615-3p, hsa-miR-6515-3p, hsa-miR-6515-5p,
hsa-miR-670-3p, hsa-miR-671-3p, hsa-miR-671-5p, hsa-miR-6727-5p, hsa-miR-6729-3p, hsa-miR-6751-3p, hsa-miR-6754-5p, hsa-miR-6760-5p, hsa-miR-6790-5p, hsa-miR-6794-5p, hsa-miR-6807-5p, hsa-miR-6815-3p, hsa-miR-6828-5p, hsa-miR-6871-5p, hsa-miR-6875-3p, hsa-miR-6881-3p, hsa-miR-6887-3p, hsa-miR-6890-3p, hsa-miR-6894-5p, hsa-miR-7109-3p, hsa-miR-7154-3p, hsa-miR-7156-3p, hsa-miR-744-5p, hsa-miR-765, hsa-miR-766-5p,
hsa-miR-769-3p, hsa-miR-7703, hsa-miR-7977, hsa-miR-8082, hsa-miR-8086, hsa-miR-877-3p, hsa-miR-921, hsa-miR-92a-3p, hsa-miR-92b-3p, hsa-miR-93-5p, hsa-miR-99b-5p

microRNA set: 1-phosphatidylinositol-4-phosphate 5-kinase activity (GO:0016308)
